GO term: chloride:proton antiporter activity
Species: Homo sapiens
Database: Gene Ontology annotations
Description: Enables the transfer of a solute or solutes from one side of a membrane to the other according to the reaction: chloride(out) + proton(in) = chloride(in) + proton(out).
Identifier: GO:0062158
Parent terms: is a solute:inorganic anion antiporter activity; is a proton transmembrane transporter activity; is a chloride transmembrane transporter activity
Aspect: molecular function
Evidence codes: IBA biological aspect of ancestor; IDA direct assay; IEA electronic annotation

Genes annotated directly (2):
- CLCN7 (Cl-/H+ antiporter 7): enables, IEA; IBA
- CLCN3 (Cl-/H+ antiporter 3): enables, IEA

Complexes and other annotated entities (1):
- CLCN7-OSTM1 chloride channel complex: enables, IDA PMID:21527911
